Organism: Mus musculus
Source: Enrichr library MGI Mammalian Phenotype 2017
Set type: genes associated with a phenotype

Genes (176):
Adipor2, Afg3l2, Agrn, Aire, Akap12, Anp32e, Ap4e1, Araf, Arhgap32, Arl6ip1, Asah1, Aspa, Atn1, Atp13a2, Atp2b2, Atp8a2, Atxn1, B4gat1, Bicd2, Cacna1a, Cacna1s, Cacna2d2, Camk4, Cav1, Ccnd1,
Cdkl5, Cers6, Cib2, Clcn1, Cln3, Cln8, Col12a1, Cplx2, Crebrf, Ctnna2, Ctsf, Dag1, Dbnl, Ddc, Dmrta2, Dmtf1, Dnajc11, Dnajc5, Dock3, Dpysl5, Dst, Elavl4, Elovl6, Epb41l3, Epha4,
Ercc2, Fbn2, Fbxo41, Fgf14, Fgf2, Foxb1, Frrs1l, Gabrb3, Gabrg2, Gbx1, Gdap1, Glb1, Glra1, Glrb, Gnptab, Golga1, Grid2, Grm1, Gtf2ird1, Helt, Herc1, Hexb, Hipk2, Hoxb8, Hoxc8,
Hprt1, Hspa4, Hspd1, Htt, Ighmbp2, Il15, Inpp4a, Kcna2, Kcnj3, Lama2, Lama4, Lamc1, Large1, Lpin1, Lrrc7, Ltn1, Mafg, Mcoln1, Mecp2, Meox2, Mir124a-1, Mpz, Psap, Mtmr2, Ndrg1,
Ndrg4, Ndufs4, Nefl, Nfix, Ngfr, Nipbl, Npas3, Npr2, Nrdc, Ntf3, Ntrk3, Opa1, Pafah1b1, Pax5, Pex2, Pi4k2a, Pitrm1, Pomgnt1, Ppargc1a, Ppm1a, Ppt1, Ppt2, Prex2, Mbp, Prmt8,
Prx, Psip1, Pmp22, Rab15, Rab18, Rai1, Rnd3, Rnf10, Rorb, Rpe65, Sacs, Satb1, Sbf2, Scarb2, Scn4a, Scn8a, Sema3f, Sh3tc2, Shank2, Six1, Slc12a6, Slc33a1, Slc41a3, Slc6a5, Slitrk1,
Slurp1, Snap91, Spart, Sptbn4, Stambp, Strbp, Sumf1, Tardbp, Tbp, THUMPD3-AS1, Tmem63b, Tor1a, TP53COR1, Trib2, Trpm1, Trpm7, Ube2b, Ube3a, Uchl1, Ush1c, Usp14, Vegfa, Vti1a, Wdr47, Wnt7a,
Zfp106

Set: MP:0001513 limb grasping
